Relations of Homo sapiens TMEM270 in MSigDB transcription factor motif sets, through Pathway Commons

TMEM270 has its expression controlled by ATF3; ESR1; ESRRA; PAX4; RFX1.